# MP_HYPOTENSION

Organism: Mus musculus
Source: MSigDB 2026.2.Mm, Mammalian Phenotype Ontology

sustained low blood pressure at a level that is likely to result in cardiovascular disease and/or other pathological states

Members (27):
Adra1d, Slc39a8, Slc9a3, Agtr1a, Ptger2, Stk39, Ace2, Ace, Npas2, Dusp1, Klf3, Npr3, Adra1a, Oxsr1, Abcc9, Ppara, Fgf2, Rgs5, Ren1, Clcnkb, Oxt, Lep, Kcnj8, Cyp11b2, Bmal1,
Avpr1a, Agt

Exact source: MP:0001596
